Organism: Candida albicans SC5314
Source: Gene Ontology annotations
Aspect: molecular function
Evidence codes: IBA biological aspect of ancestor

Genes annotated directly (1):
- REV1: enables, IBA

GO term: deoxycytidyl transferase activity
Catalysis of the insertion of a dCMP residue opposite a template abasic site in DNA.
Identifier: GO:0017125
Parent terms: is a nucleotidyltransferase activity
